Disease: hereditary spastic paraplegia 84
Species: Rattus norvegicus
Database: Rat Genome Database disease ontology annotations
Description: A hereditary spastic paraplegia characterized by onset in the first 2 decades of life of slowly progressive walking difficulties due to lower limb weakness, stiffness, and spasticity that has material basis in homozygous or compound heterozygous mutation in the PI4KA gene on chromosome 22q11.21.
Identifier: DOID:0112347
Synonyms: spastic paraplegia 84 autosomal recessive; SPG84
Parent terms: is a autosomal recessive disease; is a hereditary spastic paraplegia
Evidence codes: ISO sequence orthology

Genes annotated directly (1):
- Pi4ka (phosphatidylinositol 4-kinase alpha): ISO from OMIM; ISO from ClinVar PMID:25741868
